Organism: Homo sapiens
Source: ChEA3 tissue library, all tissues
Content: genes co-expressed with the factor in samples of this tissue

Co-expressed genes (300):
PHB1, RPS10, RPS17, PPP1R14B, RPL8, AHCY, RPL12, MRPL12, C1QBP, SRM, NME1, ADRM1, SNRPB, PA2G4, RPL29, TRIP6, RPL27, PRELID1, AURKAIP1, EIF5A, RCC1, ATAD3A, RPS5, TUFM, LRRC59,
MRPS34, NAA10, EIF3B, PES1, CCDC86, CYC1, CCT7, RPS7, FBL, PPIA, MRPL37, CCT3, MDH2, LSM4, NPM3, SMARCD2, TOMM40, TK1, FKBP4, POLD2, RPL18, IRAK1, DDX54, TRAP1, UQCRH,
PRPF19, IPO4, PHB2, HDGF, GIPC1, RPL7A, BTF3, APRT, SNRPA, NHP2, MRPS2, ALYREF, RPS2, MYBL2, MRPL11, RPS2P5, EEF1D, ZMYND19, UBE2S, PTBP1, ZNF598, RANBP1, SLC25A10, PYCR1, EIF3I,
NDUFS6, IMPDH2, RPL35, MYBBP1A, RPL10A, PRMT1, STOML2, CDC20, EIF4EBP1, E2F1, CHCHD2, WDR77, RPS15, POLR2E, TIMM13, PTGES2, EIF6, LMNB2, PSMD8, SSRP1, TRIM28, NOC2L, HNRNPAB, NELFB, PRDX1,
MIF, MRPS24, CCT5, WDR5, SNRPD3, VARS1, RPL14, ADISSP, SAPCD2, GADD45GIP1, MAZ, EIF3G, RPL36, EIF3K, PSMA7, NACC1, DDT, MRPL4, UBE2M, STUB1, RRS1, CCT4, RPSA, U2AF2, ISOC2,
MZT2B, NOB1, IFRD2, PKMYT1, RPLP0, DYNC2I2, EDF1, RUVBL2, AKT1S1, RAN, SPR, RPL36A, HSD17B10, SENP3, B4GALT2, TOMM6, SLC1A5, H2AX, SHMT2, PPM1G, RPUSD1, PRDX4, AP2S1, PTPA, MRPL14,
AP1S1, POP7, SLC4A2, EBNA1BP2, CCT6A, SNRPD2, THOP1, MCM4, TEAD4, PRDX6, RRP9, GAL, JPT2, PDAP1, STRA13, TCOF1, CCDC124, ENTR1, MRPS15, APH1A, PDCD5, ATP5MC1, TRMT112, COX8A, STIP1,
PSMG1, SSNA1, CLUH, NCLN, MRPL28, DHX37, HNRNPF, FEN1, MRTO4, MCM2, GRWD1, RPS18, CENPB, NDUFAF8, RAB1B, SIVA1, TUBG1, GPS1, SNRPC, CAD, COX5A, SPINDOC, CDT1, DCTPP1, YBX1,
PSMB7, MCM7, RPS8, ELAC2, RPL32, RBM42, LONP1, SLC25A1, POLD1, CDC37, NDUFAB1, MRPL41, SRSF9, DTYMK, MRPL24, TRAF7, RNASEH2A, NME4, GFER, SLC25A5, FAU, ARL6IP4, SLC39A1, CDCA5, COMTD1,
GPATCH4, PGAM1, TTLL12, SLC25A6, BCAP31, WDR4, NAXE, BANF1, YIF1A, SF3B4, ICMT, METTL26, SIGMAR1, PKM, GAPDH, MRPL51, NR2F6, NDUFS8, ETF1, RPS9, TOMM22, TNFRSF12A, RANGAP1, TMEM147, PSMD3,
COA4, ATIC, UQCRFS1, NDUFB10, DUS1L, AK2, SLC27A4, RAB34, TRIP13, SMPD4, TUBB4B, ZNF593, FOXM1, EIF4G1, RPS3, RUVBL1, PSMC3, GCN1, RPL28, PPAN, MCM5, KHSRP, TKT, PRPS1, TMEM161A,
CDKN2A, RPS23, POLR2L, KDELR1, RPL22, TMED9, ARMC6, FTSJ3, MTHFD1, POLDIP2, RAC3, PPIB, CCDC137, PRMT5, CAPNS1, S100A13, FASTKD4, CERS2, WDR18, GPX4, KRT18, MCM3, RRP36, EIF4H, MRPL38

Transcription factor: NME2 (NME/NM23 nucleoside diphosphate kinase 2)
